# Marshall syndrome

Organism: Danio rerio
Source: Alliance of Genome Resources disease annotations
Evidence codes: IEA electronic annotation

An ectodermal dysplasia characterized by hypoplasia of the maxilla, nasal bones, and frontal sinuses, as well as calvarial thickening, myopia, early-onset cataracts, and sensorineural hearing loss that has material basis in heterozygous or homozygous mutation (most frequently affecting splice sites) in the COL11A1 gene on chromosome 1p21.1. Mutations, typically null, in the COL11A1 gene may also cause Stickler syndrome.

Associated genes (2):
- col11a1b (collagen, type XI, alpha 1b): implicated via orthology, IEA based on COL11A1 (Hsa)
- col11a1a (collagen, type XI, alpha 1a): implicated via orthology, IEA based on COL11A1 (Hsa)

Identifier: DOID:0111510
Synonyms: deafness, myopia, cataract, saddle nose-Marshall type; MRSHS
Parent terms: is a sensorineural hearing loss; is a ectodermal dysplasia; is a osteochondrodysplasia; is a cataract; is a Craniofacial Abnormalities
